Transcription factor: HINFP (histone H4 transcription factor)
Species: Homo sapiens
Database: ChEA3 tissue library, other lower GI
Content: genes co-expressed with the factor in samples of this tissue

Co-expressed genes (300):
CFAP251 ZMYND8 SLC35E3 LARP1B C15orf40 TSLIG3C GIGYF2 VPS53 RASEF DNAAF1 UPF2 TRIM72 DYNC2I1 PHACTR4 MAGI1 PLIN5 ZNF7 SPRYD4 KIF6 SAG RPL32P3 GFOD2 SH2D3A IFT54 STAG3L2
RHEX SNX22 GPAA1P2 ZNF8 CAPS GDPGP1 ANKRD18A ZNF26 C5AR2 SYAP1 RASGRP3 AHI1 CACNA1A P2RX5-TAX1BP3 CTC-479C5.12 YIPF4 ARHGAP8 LRG1 FRMPD1 GARRE1 POLR2J3 AP1M1 TMEM192 ZRSR2 CNR2
PEX26 NUGGC CICP27 ZBTB8B OPA3 FHAD1 DOCK8-AS1 NBPF9 MTRNR2L4 MORN3 ZNF556 KCNJ5 TSPAN10 ZNF273 SLC35E1 CWF19L2 CHST12 MTO1 CMTM7 SLC27A5 CSF2RA RNPC3 MPHOSPH8 MTDH SDCCAG8
MMACHC ECI1 PNPT1 HEBP2 CFAP221 DYNC1I2 LRRFIP1 LIN52 WDR38 MAPK9 CEP104 SMARCC1 EXPH5 CFAP97D1 ZNF791 FBXO27 IHO1 NRDE2 ERICH1 SLC19A4P NARF NUBPL ORC6 NPFFR1 KLK11
POLN DMKN FBXW10 EMC3-AS1 SYTL1 SFSWAP SLC25A35 LTBR RSPH3 LIMS4 NUDT17 TRAPPC2 RIPPLY3 CABYR RP5-1187M17.10 DRC3 SELENOS DDX27 GTF2IRD2 ZNF713 NANOG SRGAP3 AL928654.7 ZNF554 DNAJC7
CFAP90 HMGB1P5 PCBD2 GATD1 RSRC2 CCDC24 TMEM161B CD200 ZNF383 NMT1 LRRIQ1 C12orf43 HMGB1P39 CIMIP5 CWC25 NMNAT1 CDK11A ARHGEF35 GABPB2 GOSR1 KIR3DX1 CDHR4 SCAND2P NOXA1 STPG1
RP11-566K19.12 TRIM73 TPPP3 KCNK6 SMARCA4 AC019109.1 TMEM40 CCDC78 METTL2B KNOP1 FAM110D CFAP276 RP5-994D16.11 MRNIP ANKRD11 EIF5B C2CD3 MEFV ZNF382 MCF2L2 ZDHHC24 PRRG3 AFMID NSRP1 RAD51D
DYDC2 PAAF1 TLCD2 PTGES3L BBOF1 CA5A FAM133B DUSP23 TNFRSF9 TMEM134 FBXL18 DENND6B SLPI RPS6KA5 NPIPB3 ZBTB25 EFCAB12 CHST6 ANAPC16 FUT1 RPS20P22 FBXL20 METTL21A ATXN2 ZNF665
CCDC191 RP4-701O16.5 WDR70 DISP2 NEIL1 USHBP1 PPP5D1P AC073065.3 HOATZ SHOX TRIM41 CYP20A1 LRCH3 CRX CFAP157 SERINC2 FBXO48 ID1 RP11-680E19.1 RP11-10O17.1 RP11-229P13.2 KRT7 RNFT2 CFAP107 MEMO1
ARSD HOXB7 GBP1P1 ADAMTS6 LRRC57 H2AC19 PMS2P1 TSPAN1 HNRNPM GPR12 DDX51 LRRC69 MTCO2P22 DDX46 ANKS3 ZNF396 DLEC1 RP11-286N22.8 DFFA TRAPPC5 SVIP HS3ST1 SYNE4 CTRC AC069542.1
LA16C-431H6.6 HOXB4 SH2D4A PRRC2C CARS2 ZNF774 CCDC174 PLCXD1 RDH13 MYO15A ZNF716 GSTO2 EPS8L1 CIMAP1B AP006285.1 AP006285.2 NKAP ZNF844 ZNF793 HSPA4L LRRC8E PLA2G2C GGCX FBXW4 ANKRD36B
MGC2752 ZNF321P EMX2 NEK5 ATP5ME MNAT1 APOL1 DRC1 GEMIN6 MRI1 CFAP45 ORAI2 MFSD2A AP4S1 FEM1A AIRIM SYF2 SLC26A8 DNMT1 CFAP53 TBX6 ZBTB43 ZNF101 RP11-1223D19.1 ORMDL2
